microRNA set: PD-L1
Species: Rattus norvegicus
Database: miEAA, NPInter mature

microRNAs (1):
- rno-miR-146b-5p
